gga-miR-1798-5p
Gallus gallus, miRDB v6.0

Method: targets predicted by MirTarget, scored from 50 to 100; a score above 80 is most likely real

Predicted targets, score 80 to 90 (6):
CHL1, ARHGEF6, POU4F1, EOLA1, VWC2, PRKAR1B

Transcript models since retired from RefSeq, score 80 or more (10):
- XM_015282291
- XM_015286762
- XM_015286763
- XM_015286764
- XM_015286765
- XM_015286766
- XM_015286767
- XM_015286769
- XM_015293214
- XM_015293216
